Gene set: ectoderm development (GO:0007398)
Species: Drosophila melanogaster
Database: FlyEnrichr library GO Biological Process GeneRIF Predicted zscore
Set type: genes predicted for the term from their co-expression with genes already linked to it

Genes (41):
18w, Ada3, alpha-Cat, aPKC, bowl, ci, CtBP, Dcp-1, Dlish, dlp, Drice, Dronc, ec, ed, Eogt, exd, fj, ft, gammaTub23C, Gli, hpo, ihog, Inx2, Inx3, Lac,
mav, mth, N, Nrx-IV, pnut, shg, sinu, tkv, tld, trn, uif, Utx, vari, wg, wls, Wnt5
